positive regulation of ATP biosynthetic process
Drosophila melanogaster, Gene Ontology annotations

Any process that activates or increases the frequency, rate or extent of ATP biosynthetic process.

Identifier: GO:2001171
Synonyms: positive regulation of ATP anabolism; positive regulation of ATP biosynthesis; positive regulation of ATP formation; positive regulation of ATP synthesis
Parent terms: is a positive regulation of purine nucleotide biosynthetic process; is a positive regulation of ATP metabolic process; is a regulation of ATP biosynthetic process
Regulates: positively regulates ATP biosynthetic process
Aspect: biological process
Evidence codes: IMP mutant phenotype

Genes annotated directly (1):
- sesB (stress-sensitive B): involved in, IMP PMID:24812436
